# RNA splicing, via endonucleolytic cleavage and ligation

Organism: Gallus gallus
Source: Gene Ontology annotations
Aspect: biological process
Evidence codes: IEA electronic annotation

Splicing of RNA via recognition of the folded RNA structure that brings the 5' and 3' splice sites into proximity and cleavage of the RNA at both the 3' and 5' splice sites by an endonucleolytic mechanism, followed by ligation of the exons.

Genes annotated directly (2):
- RTCB (RNA 2',3'-cyclic phosphate and 5'-OH ligase): involved in, IEA
- ZBTB8OS (zinc finger and BTB domain containing 8 opposite strand): involved in, IEA

Further genes annotated to more specific terms (11):
C2orf49, CLP1, DDX1, ERN1, PYROXD1, RCJMB04_12m8, RTRAF, TRPT1, TSEN15, TSEN2, TSEN54

Identifier: GO:0000394
Parent terms: is a RNA splicing
Child terms with annotated genes: RNA exon ligation (3); tRNA splicing, via endonucleolytic cleavage and ligation (12); mRNA splicing, via endonucleolytic cleavage and ligation (3)
